Organism: Gallus gallus
Source: Gene Ontology annotations
Aspect: biological process
Evidence codes: IEA electronic annotation

Genes annotated directly (3):
- AMPD3 (adenosine monophosphate deaminase 3): involved in, IEA
- AMPD1 (adenosine monophosphate deaminase 1): involved in, IEA
- AMPD2 (adenosine monophosphate deaminase 2): involved in, IEA

Further genes annotated to more specific terms (8):
- ADSL (adenylosuccinate lyase)
- ADA (adenosine deaminase)
- ADK (adenosine kinase)
- LOC769866 (hypoxanthine-guanine phosphoribosyltransferase-like)
- APRTL (adenine phosphoribosyltransferase like)
- HPRT1 (hypoxanthine phosphoribosyltransferase 1)
- ADSS1 (adenylosuccinate synthase 1)
- APRT (adenine phosphoribosyltransferase)

GO term: purine ribonucleotide salvage
Any process which produces a purine ribonucleotide from derivatives of it, without de novo synthesis.
Identifier: GO:0106380
Parent terms: is a purine ribonucleotide biosynthetic process; is a purine nucleotide salvage
Child terms with annotated genes: GMP salvage (5); IMP salvage (6); AMP salvage (6)
